Structure: hair germ
Species: Mus musculus
Database: Alliance of Genome Resources curated wild-type expression
Identifier: EMAPA:36479
Parent terms: part of hair follicle
Aspect: anatomical structure

Genes expressed here (19):
- Bnc1 (basonuclin zinc finger protein 1): (TS28, immunohistochemistry) PMID:26923665
- Gjb6 (gap junction protein, beta 6): (TS24, immunohistochemistry) PMID:23219093
- Tsku (tsukushi, small leucine rich proteoglycan): (TS24, knock-in reporter) PMID:22995554
- Jag2 (jagged 2): (TS23, immunohistochemistry) PMID:9315665
- Krt17 (keratin 17): (TS23, immunohistochemistry) PMID:26023097
- Myc (Myc proto-oncogene, bHLH transcription factor): (TS25, RNA in situ) PMID:8521822; (TS23, immunohistochemistry) PMID:21621827
- Rhou (ras homolog family member U): (TS24, immunohistochemistry) PMID:31556874
- Ccl17 (C-C motif chemokine ligand 17): (TS26, immunohistochemistry) PMID:30341279
- Krt5 (keratin 5): (TS24, immunohistochemistry) PMID:31556874
- Bnc2 (basonuclin zinc finger protein 2): (TS24, knock-in reporter) PMID:26923665; (TS28, knock-in reporter) PMID:26923665; 1 more
- Lamc2 (laminin, gamma 2): (TS24, RNA in situ) PMID:8081888
- Sox13 (SRY (sex determining region Y)-box 13): (TS26, knock-in reporter) PMID:30638933
- Trp63 (transformation related protein 63): (TS24, immunohistochemistry) PMID:23219093
- Wls (wntless WNT ligand secretion mediator): (TS28, immunohistochemistry) PMID:23029304
- Mycn (Mycn proto-oncogene, bHLH transcription factor): (TS25, RNA in situ) PMID:8521822
- Peg3 (paternally expressed 3): (TS28, immunohistochemistry) PMID:21709251
- Notch1 (notch 1): (TS23, immunohistochemistry) PMID:9315665
- Ptgs2 (prostaglandin-endoperoxide synthase 2): (TS26, immunohistochemistry) PMID:14632179
- Krt15 (keratin 15): (TS23, immunohistochemistry) PMID:21373883
